# NDUFS7

Organism: Homo sapiens
Source: miEAA, NPInter mature

microRNAs (10):
hsa-miR-1249-3p, hsa-miR-125b-2-3p, hsa-miR-140-3p, hsa-miR-3129-5p, hsa-miR-338-3p, hsa-miR-365a-3p, hsa-miR-365b-3p, hsa-miR-455-3p, hsa-miR-4770, hsa-miR-503-3p
